Organism: Danio rerio
Source: Alliance of Genome Resources disease annotations
Evidence codes: IEA electronic annotation; TAS traceable author statement

Associated genes (2):
- ptgis (prostaglandin I2 (prostacyclin) synthase): implicated via orthology, IEA based on PTGIS (Hsa)
- krit1 (KRIT1 ankyrin repeat containing): implicated, TAS (ty219c) PMID:31495257 | implicated via orthology, IEA based on KRIT1 (Hsa)

Disease: cerebral cavernous malformation 1
A cerebral cavernous malformation that has material basis in heterozygous mutation in the KRIT1 gene on chromosome 7q21.
Identifier: DOID:0080491
Synonyms: CCM1; cerebral cavernous malformations 1; KRIT1-RELATED CONDITION; KRIT1-RELATED DISORDERS
Parent terms: is a autosomal dominant disease; is a Familial Cerebral Cavernous Malformation
